# response to epidermal growth factor

Organism: Mus musculus
Source: miEAA, miRPathDB GO Biological process mature

microRNAs (12):
- mmu-miR-135a-5p
- mmu-miR-135b-5p
- mmu-miR-23a-3p
- mmu-miR-23b-3p
- mmu-miR-34a-5p
- mmu-miR-34c-5p
- mmu-miR-449a-5p
- mmu-miR-449b
- mmu-miR-449c-5p
- mmu-miR-511-5p
- mmu-miR-532-5p
- mmu-miR-582-5p
